# hypomyelinating leukodystrophy 18

Organism: Caenorhabditis elegans
Source: Alliance of Genome Resources disease annotations
Evidence codes: IEA electronic annotation

A hypomyelinating leukodystrophy characterized by onset of global developmental delay in infancy or early childhood that has material basis in homozygous or compound heterozygous mutation in the DEGS1 gene on chromosome 1q42.

Associated genes (2):
- ttm-5 (Putative sphingolipid delta(4)-desaturase/C4-monooxygenase): implicated via orthology, IEA based on DEGS1 (Hsa)
- F33D4.4 (Putative sphingolipid delta(4)-desaturase): implicated via orthology, IEA based on DEGS1 (Hsa)

Identifier: DOID:0070399
Synonyms: DEGS1-RELATED CONDITION; HLD18
Parent terms: is a autosomal recessive disease; is a hypomyelinating leukodystrophy
